Phenotype: abnormal blastocoele morphology
Species: Mus musculus
Database: Mouse Genome Informatics, Mammalian Phenotype annotations of single-gene genotypes
Description: any structural anomaly the fluid-filled cavity of the blastocyst of the preimplantation embryo of mammals
Identifier: MP:0004963
Synonyms: abnormal blastocoel cavity
Parent terms: is a abnormal blastocyst morphology
Child terms with annotated genes: absent blastocoele (32)

Genes whose perturbation gives this phenotype (6):
- Pikfyve (phosphoinositide kinase, FYVE type zinc finger containing): Pikfyve<tm1.2Ashi>/Pikfyve<tm1.2Ashi> PMID:21349843
- Mcm10 (minichromosome maintenance 10 replication initiation factor): Mcm10<tm1Hlee>/Mcm10<tm1Hlee> PMID:21693137
- Rpl38 (ribosomal protein L38): Rpl38<Ts>/Rpl38<Ts> PMID:7373273
- Nup214 (nucleoporin 214): Nup214<tm1Gcg>/Nup214<tm1Gcg> PMID:8896451
- Itgb1 (integrin beta 1 (fibronectin receptor beta)): Itgb1<tm1Lscd>/Itgb1<tm1Lscd> PMID:7544312
- Cdx2 (caudal type homeobox 2): Cdx2<tm1Fbe>/Cdx2<tm1Fbe> PMID:15788452

Further genes annotated to more specific terms (29):
Aatf Birc5 Cdh1 Chd4 Cstf2 Ctnna1 Dcaf13 Ddx18 Emg1 Fbxo5 Fgfr2 Gnl3 Hnf1b Incenp Klf5 Lama1 Noc3l Pcyt1a Plcb3 Polr1b Polr1d Ptbp1 Sbno1 Serpinb5 Smn1
Sprtn Tead4 Urb1 Wdr36
